Gene list: PMC5557313 F1
Species: Homo sapiens
Database: Enrichr library PFOCR Pathways 2023
Study: PMC5557313
Set type: genes read from a pathway figure of a published paper
Resource: https://pfocr.wikipathways.org/

Genes (20):
- C1S (complement C1s)
- C1S1
- C1S2
- C2 (complement C2)
- C4A (complement C4A (Chido/Rodgers blood group))
- C4B (complement C4B (Chido/Rodgers blood group))
- C5 (complement C5)
- C6 (complement C6)
- C7 (complement C7)
- C9 (complement C9)
- CD59 (CD59 molecule (CD59 blood group))
- CD59B
- CFHR1 (complement factor H related 1)
- CFHR2 (complement factor H related 2)
- CFHR3 (complement factor H related 3)
- CFHR5 (complement factor H related 5)
- CR1 (complement C3b/C4b receptor 1 (Knops blood group))
- CRP (C-reactive protein)
- TCN1 (transcobalamin 1)
- VTN (vitronectin)
